Abnormal branching pattern of left aortic arch
Homo sapiens, Human Phenotype Ontology gene annotations

A deviance from the norm of the origin or course of the right brachiocephalic artery, the left common carotid artery, the left subclavian artery or the proximal vertebral arteries, whereby the aortic arch descends on the left as normal (as opposed to right aortic arch).

Identifier: HP:0031055
Parent terms: is a Abnormal branching pattern of the aortic arch
Child terms with annotated genes: Left aortic arch with cervical origin of the right subclavian artery (1); Left aortic arch with retroesophageal right subclavian artery (1)

Genes with this phenotype in their diseases (1):
- MED16 (mediator complex subunit 16): Guillouet-Gordon syndrome (OMIM:621220, 1/20)

Further genes annotated to more specific terms (2):
- PLD1 (phospholipase D1)
- IPO8 (importin 8)
